# FOXE1 (forkhead box E1)

Organism: Homo sapiens
Source: ChEA3 tissue library, lymphatic
Content: genes co-expressed with the factor in samples of this tissue

Co-expressed genes (300):
CALML3, ANXA8L1, RP11-794P6.2, SPINK7, RP11-402P6.13, OR7E106P, TRBV11-1, MAPK15, AC007389.1, TRAJ53, RP11-402P6.9, FAM25A, PRSS3P3, IGHVII-44-2, TRAJ54, OR10R2, NKX2-1, CXorf49, CXorf49B, FAM86HP, ANKFN1, FAM238B, MED28P7, LAT, ENPP7P3,
RP11-157F24.1, OR10G2, TRBV27, TRBV11-3, PAX9, ANTXRLP1, RP11-294C11.3, LMO7, AC092573.2, CLCA4, AGAP13P, KLF17P2, ACSM5P1, RP11-100G15.10, LDC1P, TRAV8-3, RP11-403F21.4, BLID, OR10R3P, OR1R1, MUC22, SFTA3, RP11-404O13.4, GJB4, TRAV8-5,
RP11-645C24.4, AC003958.1, KRT41P, AC243587.1, HMGN2P5, MS4A15, RP11-613H2.1, RPL29P23, MCRIP2P1, TG, FGF10, RP6-24A23.6, RP11-466F5.6, AC090958.5, RP5-875O13.6, RNASE7, ANKRD62P1, RP3-370M22.8, RP11-1396O13.1, MAZ, VIPR2, CTD-2104P17.1, DEFA10P, KRT6B, RP13-16H11.9,
LGALS17A, CCL27, TRDJ2, NFATC3, KRT13, GAS2L1P2, IGHV3-35, OVOL1, HMGN2P28, KRTAP5-11, BCORP1, RP11-551L14.8, RHOXF1P1, LMO7DN, ADIPOQ, CDX1, ANTXRL, PADI6, PPP2R2D, AC131097.4, KRT84, OR5E1P, GREP1, RP11-81A22.5, ENPP7P14,
FAM25BP, RP11-1221G12.2, RP11-248C1.3, RP11-119F19.4, RP11-301M17.1, RP11-451G4.2, OR3A3, RP11-392E22.9, IGLL1, UBE2Q2P11, LY6L, AC005042.3, CA3, TRAJ42, LIAT1, PRSS3, ANKRD20A7P, RP11-69A21.2, FAM86FP, RP11-274B21.12, RP11-192I24.1, ZNF337, HMGN2P36, LCT, LY6D,
CPHL1P, IDSP1, PTH, CHST4, ENPP7P7, DEFT1P2, RP11-157L3.6, RP11-986G18.3, ATP6AP1L, PGAM2, KCNE5, ADAM6, OFD1P6Y, RP11-508N22.9, AC007228.8, RP11-643G16.4, HCG9P5, ZNF512, RP11-204M4.2, BMP8A, GPR61, RP11-15B24.3, H1-12P, AL450992.6, DUXAP6,
CHFR, CCDC33, LRRC77P, AGAP7P, CTC-281F24.5, MYH7, KIF28P, AC007365.4, RP5-1065J22.4, RP11-96L14.8, IL36RN, PRIM2, C20orf204, ERLEC1P1, ENPP7P2, NLRP3P1, VENTXP6, DPPA2P4, CYP4F32P, RP11-193F5.4, CYP4F35P, SUZ12P1, ZNF839, RP11-141C7.5, KIZ,
SSUH2, SPDYE18, TTC36, MLLT11, CCDC183, ZNRF1, HMGN2P30, RP11-89K11.1, RP4-533D7.3, ANOS2P, XXBAC-B33L19.15, OR2A4, RIOX1, IRX1, RP11-206L10.8, AC092835.2, WEE2, SPDYE15, ANKRD18A, GKN3P, IQSEC3, SPRR2A, RPL7P42, SPRR3, RGPD3,
CRNN, AP002884.2, PTP4A1P6, CTD-2545G14.7, HMGB3P20, STARD5, CCDC179, PAGE2B, RPSAP41, HAUS5, CYP4F23P, AC006116.20, FGF11, TEX21P, CT62, RP11-475I24.9, FAM238A, BRWD1P2, RP11-346J10.2, C1QTNF3-AMACR, GUSBP8, NEURL4, SVIL2P, RP11-815J4.6, RP13-726E6.2,
TMEM61, MKRN3, AP000304.12, CROCCP2, WASHC2FP, TRPM5, ECEL1P2, CFAP99, MYOM3, RP11-106M3.2, NCBP2L, OR7E126P, NUMA1, RP11-885B4.2, FIGNL2, KRT126P, DNAJB13, TMEM265, ENPP7P1, HLA-J, TDH, FAM90A2P, GLUD1P6, RP11-456N14.6, STPG4,
MIPEPP3, TRIM26BP, ENPP7P4, CLCA2, RP11-79C6.1, RP1-302G2.5, CEP164P1, RP11-747H12.3, PGBD4P3, KCNJ4, RPL23AP2, CTD-2313N18.7, CDIPTOSP, RP11-15H20.8, MYCN, RP11-218E15.1, TMEM139, AC130709.1, HEATR4, ZNF718, FAM3D, TRAJ18, RP11-303G3.6, AC002519.6, BMS1P2,
HNRNPA1P5, TSGA10IP, ZNF154, NUP210P3, CHMP4A, DEFB109B, FUT4, SHQ1, AC068279.3, C1QTNF9, CTD-2547E10.6, SSU72L2, TP53TG3C, ZNF550, ZNF596, DEFB131A, TUBA1B, RP11-100G15.12, ABTB3, RP3-465N24.5, KLC2, RP1-172N19.1, ADPRHL1, SPTLC1P1, RP11-252A24.2
